Strip2
Mus musculus, miEAA, miRTarBase mature

microRNAs (2):
mmu-miR-181a-5p, mmu-miR-301b-3p
